GO term: oocyte growth
Species: Sus scrofa
Database: Gene Ontology annotations
Description: The developmental growth process in which an oocyte irreversibly increases in size over time by accretion and biosynthetic production of matter similar to that already present.
Identifier: GO:0001555
Parent terms: is a developmental process involved in reproduction; is a developmental cell growth; part of oocyte development
Aspect: biological process
Evidence codes: IEA electronic annotation

Genes annotated directly (1):
- DCAF13 (DDB1 and CUL4 associated factor 13): involved in, IEA
